Organism: Homo sapiens
Source: miEAA, GO Annotations indirect mature

microRNAs (31):
- hsa-let-7a-3p
- hsa-let-7b-3p
- hsa-let-7f-1-3p
- hsa-let-7f-2-3p
- hsa-miR-10b-5p
- hsa-miR-1185-1-3p
- hsa-miR-1185-2-3p
- hsa-miR-1249-5p
- hsa-miR-1296-5p
- hsa-miR-193b-3p
- hsa-miR-194-3p
- hsa-miR-300
- hsa-miR-324-3p
- hsa-miR-331-3p
- hsa-miR-381-3p
- hsa-miR-4666a-3p
- hsa-miR-4707-5p
- hsa-miR-4766-5p
- hsa-miR-4779
- hsa-miR-4789-5p
- hsa-miR-496
- hsa-miR-5094
- hsa-miR-551b-5p
- hsa-miR-5693
- hsa-miR-6750-5p
- hsa-miR-6781-5p
- hsa-miR-6797-5p
- hsa-miR-6822-5p
- hsa-miR-7106-5p
- hsa-miR-765
- hsa-miR-98-3p

microRNA set: positive regulation of amacrine cell differentiation (GO:1902871)
